# NOTCH1 (notch receptor 1)

Organism: Homo sapiens
Source: TransmiR v3, ChIP-seq

Level 1: binding at a predicted promoter (299):
hsa-let-7e, hsa-mir-101-1, hsa-mir-10392, hsa-mir-10393, hsa-mir-10394, hsa-mir-10395, hsa-mir-10396a, hsa-mir-10397, hsa-mir-10398, hsa-mir-10399, hsa-mir-10400, hsa-mir-10522, hsa-mir-107, hsa-mir-11401, hsa-mir-1179, hsa-mir-1184-1, hsa-mir-12119, hsa-mir-12122, hsa-mir-12124, hsa-mir-12127, hsa-mir-12128, hsa-mir-12130, hsa-mir-12133, hsa-mir-12136, hsa-mir-1225,
hsa-mir-1234, hsa-mir-124-3, hsa-mir-1247, hsa-mir-125a, hsa-mir-126, hsa-mir-1271, hsa-mir-1284, hsa-mir-1285-2, hsa-mir-129-2, hsa-mir-1301, hsa-mir-1302-10, hsa-mir-1302-2, hsa-mir-1302-3, hsa-mir-1302-9, hsa-mir-130a, hsa-mir-132, hsa-mir-137, hsa-mir-141, hsa-mir-146b, hsa-mir-1470, hsa-mir-151a, hsa-mir-151b, hsa-mir-1538, hsa-mir-15a, hsa-mir-16-1,
hsa-mir-181c, hsa-mir-181d, hsa-mir-1843, hsa-mir-190a, hsa-mir-1915, hsa-mir-192, hsa-mir-194-2, hsa-mir-195, hsa-mir-197, hsa-mir-1972-1, hsa-mir-1972-2, hsa-mir-200c, hsa-mir-205, hsa-mir-212, hsa-mir-219a-1, hsa-mir-223, hsa-mir-23a, hsa-mir-23b, hsa-mir-24-1, hsa-mir-24-2, hsa-mir-2682, hsa-mir-26a-1, hsa-mir-27a, hsa-mir-27b, hsa-mir-28,
hsa-mir-296, hsa-mir-298, hsa-mir-29a, hsa-mir-29b-1, hsa-mir-30a, hsa-mir-3119-2, hsa-mir-3124, hsa-mir-3134, hsa-mir-3135a, hsa-mir-3143, hsa-mir-3145, hsa-mir-3174, hsa-mir-3178, hsa-mir-3180-1, hsa-mir-3180-2, hsa-mir-3180-3, hsa-mir-3180-4, hsa-mir-3180-5, hsa-mir-3184, hsa-mir-3186, hsa-mir-3188, hsa-mir-3190, hsa-mir-3197, hsa-mir-3202-1, hsa-mir-3202-2,
hsa-mir-339, hsa-mir-33b, hsa-mir-3609, hsa-mir-3613, hsa-mir-3621, hsa-mir-3622b, hsa-mir-3648-2, hsa-mir-3649, hsa-mir-3661, hsa-mir-3665, hsa-mir-3667, hsa-mir-3671, hsa-mir-3678, hsa-mir-3680-2, hsa-mir-3681, hsa-mir-3686, hsa-mir-3688-2, hsa-mir-3692, hsa-mir-371b, hsa-mir-3907, hsa-mir-3908, hsa-mir-3913-1, hsa-mir-3913-2, hsa-mir-3919, hsa-mir-3927,
hsa-mir-3928, hsa-mir-3934, hsa-mir-3978, hsa-mir-4256, hsa-mir-4268, hsa-mir-4293, hsa-mir-4304, hsa-mir-4322, hsa-mir-4323, hsa-mir-4418, hsa-mir-4425, hsa-mir-4433a, hsa-mir-4436b-1, hsa-mir-4437, hsa-mir-4439, hsa-mir-4442, hsa-mir-4451, hsa-mir-4462, hsa-mir-4486, hsa-mir-4492, hsa-mir-4494, hsa-mir-4496, hsa-mir-4505, hsa-mir-4507, hsa-mir-4508,
hsa-mir-4513, hsa-mir-4514, hsa-mir-4516, hsa-mir-4519, hsa-mir-4520-2, hsa-mir-4522, hsa-mir-4526, hsa-mir-4530, hsa-mir-4531, hsa-mir-4536-1, hsa-mir-4536-2, hsa-mir-4537, hsa-mir-4538, hsa-mir-4539, hsa-mir-4632, hsa-mir-4635, hsa-mir-4640, hsa-mir-4645, hsa-mir-4648, hsa-mir-4660, hsa-mir-4665, hsa-mir-4667, hsa-mir-4669, hsa-mir-4672, hsa-mir-4674,
hsa-mir-4678, hsa-mir-4687, hsa-mir-4694, hsa-mir-4697, hsa-mir-4698, hsa-mir-4710, hsa-mir-4712, hsa-mir-4716, hsa-mir-4726, hsa-mir-4728, hsa-mir-4731, hsa-mir-4733, hsa-mir-4734, hsa-mir-4735, hsa-mir-4736, hsa-mir-4737, hsa-mir-4740, hsa-mir-4746, hsa-mir-4754, hsa-mir-4757, hsa-mir-4767, hsa-mir-4768, hsa-mir-4793, hsa-mir-4795, hsa-mir-486-1,
hsa-mir-492, hsa-mir-497, hsa-mir-5004, hsa-mir-5010, hsa-mir-5188, hsa-mir-5190, hsa-mir-5194, hsa-mir-548ak, hsa-mir-548at, hsa-mir-548d-2, hsa-mir-548h-2, hsa-mir-548o, hsa-mir-548q, hsa-mir-548t, hsa-mir-548z, hsa-mir-550a-3, hsa-mir-551a, hsa-mir-552, hsa-mir-5571, hsa-mir-5580, hsa-mir-5584, hsa-mir-563, hsa-mir-564, hsa-mir-568, hsa-mir-5692c-2,
hsa-mir-5693, hsa-mir-5696, hsa-mir-5698, hsa-mir-5703, hsa-mir-5704, hsa-mir-578, hsa-mir-5787, hsa-mir-582, hsa-mir-584, hsa-mir-604, hsa-mir-6069, hsa-mir-6073, hsa-mir-6077, hsa-mir-6080, hsa-mir-6081, hsa-mir-6089-1, hsa-mir-6090, hsa-mir-6129, hsa-mir-6131, hsa-mir-639, hsa-mir-6511a-2, hsa-mir-652, hsa-mir-6529, hsa-mir-661, hsa-mir-670,
hsa-mir-6736, hsa-mir-6753, hsa-mir-6756, hsa-mir-6769b, hsa-mir-6770-2, hsa-mir-6773, hsa-mir-6774, hsa-mir-6777, hsa-mir-6782, hsa-mir-6784, hsa-mir-6796, hsa-mir-6800, hsa-mir-6808, hsa-mir-6815, hsa-mir-6842, hsa-mir-6843, hsa-mir-6859-2, hsa-mir-6863, hsa-mir-6871, hsa-mir-6880, hsa-mir-7-2, hsa-mir-7-3, hsa-mir-7112, hsa-mir-7114, hsa-mir-7151,
hsa-mir-7152, hsa-mir-7160, hsa-mir-7162, hsa-mir-759, hsa-mir-760, hsa-mir-7845, hsa-mir-7846, hsa-mir-7848, hsa-mir-7849, hsa-mir-7973-2, hsa-mir-7977, hsa-mir-802, hsa-mir-8063, hsa-mir-8065, hsa-mir-8075, hsa-mir-8076, hsa-mir-8085, hsa-mir-9-3, hsa-mir-921, hsa-mir-938, hsa-mir-9851, hsa-mir-9898, hsa-mir-9900, hsa-mir-99b

Level 2: binding at a promoter supported by high-throughput data (630):
hsa-mir-6839, hsa-mir-940, hsa-mir-378j, hsa-mir-548y, hsa-mir-99a, hsa-mir-6726, hsa-mir-7108, hsa-mir-4745, hsa-mir-6506, hsa-mir-6785, hsa-mir-181a-2, hsa-mir-7856, hsa-mir-103a-1, hsa-mir-1322, hsa-mir-6865, hsa-mir-6806, hsa-mir-6738, hsa-mir-1200, hsa-mir-6823, hsa-mir-4676, hsa-mir-3662, hsa-mir-588, hsa-mir-544b, hsa-mir-6894, hsa-mir-6855,
hsa-mir-361, hsa-mir-21, hsa-mir-4534, hsa-mir-941-5, hsa-mir-4511, hsa-mir-106b, hsa-mir-589, hsa-mir-548aw, hsa-mir-636, hsa-mir-1178, hsa-mir-378e, hsa-mir-744, hsa-mir-5587, hsa-mir-3153, hsa-mir-2909, hsa-mir-6515, hsa-mir-6831, hsa-mir-627, hsa-mir-3677, hsa-mir-6791, hsa-mir-6854, hsa-mir-6769a, hsa-mir-6895, hsa-mir-550a-2, hsa-mir-1183,
hsa-mir-4485, hsa-mir-4681, hsa-mir-6133, hsa-mir-3121, hsa-mir-3176, hsa-mir-586, hsa-mir-4525, hsa-mir-6852, hsa-mir-4424, hsa-mir-664a, hsa-mir-6837, hsa-mir-342, hsa-mir-4489, hsa-mir-450a-1, hsa-let-7d, hsa-mir-6862-2, hsa-mir-191, hsa-mir-937, hsa-let-7f-1, hsa-mir-22, hsa-mir-8072, hsa-mir-941-2, hsa-mir-3130-2, hsa-mir-4680, hsa-mir-25,
hsa-mir-425, hsa-mir-4707, hsa-mir-450b, hsa-mir-3605, hsa-mir-548j, hsa-let-7f-2, hsa-mir-558, hsa-mir-4796, hsa-mir-554, hsa-mir-4440, hsa-mir-6778, hsa-mir-576, hsa-mir-6766, hsa-mir-423, hsa-mir-6719, hsa-mir-4658, hsa-mir-1293, hsa-mir-5089, hsa-mir-6790, hsa-mir-4742, hsa-mir-6075, hsa-mir-6851, hsa-mir-6835, hsa-mir-1539, hsa-mir-671,
hsa-mir-15b, hsa-mir-1248, hsa-mir-3657, hsa-mir-6836, hsa-mir-365b, hsa-mir-1233-1, hsa-mir-6857, hsa-mir-4654, hsa-mir-146a, hsa-mir-6822, hsa-mir-6747, hsa-mir-3122, hsa-mir-3140, hsa-mir-4517, hsa-mir-640, hsa-mir-4730, hsa-mir-553, hsa-mir-3155a, hsa-mir-1913, hsa-mir-6780b, hsa-mir-3615, hsa-mir-29b-2, hsa-mir-2278, hsa-mir-4777, hsa-mir-2276,
hsa-mir-548a-3, hsa-mir-199b, hsa-mir-571, hsa-mir-761, hsa-mir-3618, hsa-mir-6750, hsa-mir-210, hsa-mir-3127, hsa-mir-6807, hsa-mir-3912, hsa-mir-6877, hsa-mir-4435-2, hsa-mir-1256, hsa-mir-6885, hsa-mir-6892, hsa-mir-6804, hsa-mir-4748, hsa-mir-1908, hsa-mir-1273d, hsa-mir-3611, hsa-mir-6727, hsa-mir-135a-1, hsa-mir-4315-2, hsa-mir-939, hsa-mir-6779,
hsa-mir-548h-1, hsa-mir-612, hsa-mir-5192, hsa-mir-3193, hsa-mir-3960, hsa-mir-142, hsa-mir-4749, hsa-mir-1180, hsa-mir-4452, hsa-mir-590, hsa-mir-1238, hsa-mir-3939, hsa-mir-600, hsa-mir-4729, hsa-mir-3653, hsa-mir-4775, hsa-mir-6752, hsa-let-7g, hsa-mir-4470, hsa-mir-6886, hsa-mir-6733, hsa-mir-7161, hsa-mir-638, hsa-mir-18a, hsa-mir-1307,
hsa-mir-6861, hsa-mir-150, hsa-mir-548al, hsa-mir-3198-2, hsa-mir-548d-1, hsa-mir-591, hsa-mir-548k, hsa-mir-8086, hsa-mir-3607, hsa-mir-6728, hsa-mir-4445, hsa-mir-6802, hsa-mir-92a-1, hsa-mir-186, hsa-mir-3181, hsa-mir-6853, hsa-mir-4467, hsa-mir-6826, hsa-mir-6508, hsa-mir-5096, hsa-mir-6505, hsa-mir-1254-1, hsa-mir-3179-4, hsa-mir-4312, hsa-mir-6879,
hsa-mir-4444-1, hsa-mir-320e, hsa-mir-664b, hsa-mir-4422, hsa-mir-3146, hsa-mir-6781, hsa-mir-484, hsa-mir-140, hsa-mir-621, hsa-mir-6799, hsa-mir-6757, hsa-mir-6084, hsa-mir-4292, hsa-mir-5094, hsa-mir-3138, hsa-mir-4786, hsa-mir-6124, hsa-mir-6737, hsa-mir-4515, hsa-mir-4458, hsa-mir-378d-2, hsa-mir-6888, hsa-mir-548o-2, hsa-mir-101-2, hsa-mir-6874,
hsa-mir-6810, hsa-mir-1181, hsa-mir-548ac, hsa-mir-6079, hsa-mir-4709, hsa-mir-4762, hsa-mir-625, hsa-mir-580, hsa-mir-3115, hsa-mir-1302-4, hsa-mir-548aa-2, hsa-mir-4504, hsa-mir-641, hsa-mir-6070, hsa-mir-4479, hsa-mir-4474, hsa-mir-6125, hsa-mir-6869, hsa-mir-6763, hsa-mir-6864, hsa-mir-4771-2, hsa-mir-6511b-2, hsa-mir-1288, hsa-mir-5687, hsa-mir-6838,
hsa-mir-301b, hsa-mir-7-1, hsa-mir-4999, hsa-mir-943, hsa-mir-6717, hsa-mir-542, hsa-mir-185, hsa-mir-6884, hsa-mir-6862-1, hsa-mir-98, hsa-mir-5697, hsa-mir-548s, hsa-mir-632, hsa-mir-6786, hsa-mir-6754, hsa-mir-17, hsa-mir-6770-1, hsa-mir-6767, hsa-mir-3177, hsa-mir-6859-1, hsa-mir-5695, hsa-mir-4668, hsa-mir-6817, hsa-mir-5090, hsa-mir-5682,
hsa-mir-6509, hsa-mir-3064, hsa-mir-581, hsa-mir-769, hsa-mir-3157, hsa-mir-5187, hsa-mir-1303, hsa-mir-6741, hsa-mir-3942, hsa-mir-6882, hsa-mir-4258, hsa-mir-1224, hsa-mir-3940, hsa-mir-6889, hsa-mir-1289-1, hsa-mir-7106, hsa-mir-2355, hsa-mir-6512, hsa-mir-941-1, hsa-mir-4435-1, hsa-mir-3679, hsa-mir-5588, hsa-mir-4706, hsa-mir-643, hsa-mir-620,
hsa-mir-6749, hsa-mir-6881, hsa-mir-6511a-1, hsa-mir-1909, hsa-mir-20a, hsa-mir-1302-11, hsa-mir-6891, hsa-mir-505, hsa-mir-4797, hsa-mir-579, hsa-mir-1227, hsa-mir-942, hsa-mir-6833, hsa-mir-4644, hsa-mir-6797, hsa-mir-2277, hsa-mir-3691, hsa-mir-499a, hsa-mir-647, hsa-mir-340, hsa-mir-503, hsa-mir-4738, hsa-mir-4457, hsa-mir-6821, hsa-mir-548e,
hsa-mir-2467, hsa-mir-941-3, hsa-mir-6819, hsa-mir-7113, hsa-mir-548bb, hsa-mir-6818, hsa-mir-4506, hsa-mir-4263, hsa-mir-548v, hsa-mir-3160-1, hsa-mir-1255b-2, hsa-mir-6770-3, hsa-mir-1236, hsa-mir-6776, hsa-mir-1825, hsa-mir-1226, hsa-mir-562, hsa-mir-5582, hsa-mir-3199-2, hsa-mir-4784, hsa-mir-1233-2, hsa-mir-4685, hsa-mir-4647, hsa-mir-6848, hsa-mir-6762,
hsa-mir-4804, hsa-mir-1290, hsa-mir-5706, hsa-mir-6883, hsa-mir-4659a, hsa-mir-130b, hsa-mir-1281, hsa-mir-556, hsa-mir-6739, hsa-mir-6890, hsa-mir-6721, hsa-mir-6805, hsa-mir-3125, hsa-mir-6501, hsa-mir-4782, hsa-mir-1273c, hsa-mir-4774, hsa-mir-6759, hsa-mir-1976, hsa-mir-6868, hsa-mir-128-1, hsa-mir-4633, hsa-mir-8066, hsa-mir-6783, hsa-mir-629,
hsa-mir-4673, hsa-mir-6743, hsa-mir-7851, hsa-mir-103a-2, hsa-mir-19a, hsa-mir-8055, hsa-mir-5006, hsa-mir-4651, hsa-mir-7150, hsa-mir-4646, hsa-mir-548ag-2, hsa-mir-4295, hsa-mir-16-2, hsa-mir-4747, hsa-mir-3175, hsa-mir-4663, hsa-mir-4743, hsa-mir-3173, hsa-mir-7107, hsa-mir-4690, hsa-mir-3651, hsa-mir-4453, hsa-mir-601, hsa-mir-628, hsa-mir-6732,
hsa-mir-6772, hsa-mir-548u, hsa-mir-4533, hsa-mir-3128, hsa-mir-637, hsa-mir-3137, hsa-mir-3917, hsa-mir-644a, hsa-mir-3189, hsa-mir-6849, hsa-mir-4518, hsa-mir-616, hsa-mir-454, hsa-mir-583, hsa-mir-3136, hsa-mir-1914, hsa-mir-3610, hsa-mir-766, hsa-mir-4688, hsa-mir-567, hsa-mir-4727, hsa-mir-424, hsa-mir-3165, hsa-mir-6875, hsa-mir-548n,
hsa-mir-5001, hsa-mir-6768, hsa-mir-3164, hsa-mir-7974, hsa-mir-6764, hsa-mir-1306, hsa-mir-6834, hsa-mir-3133, hsa-mir-7111, hsa-mir-7109, hsa-mir-6731, hsa-mir-491, hsa-mir-1285-1, hsa-mir-569, hsa-mir-8077, hsa-mir-7110, hsa-mir-4657, hsa-mir-4459, hsa-mir-3941, hsa-mir-320a, hsa-mir-6775, hsa-mir-32, hsa-mir-593, hsa-mir-6866, hsa-mir-762,
hsa-mir-575, hsa-mir-1294, hsa-mir-7706, hsa-mir-30b, hsa-mir-29c, hsa-mir-4725, hsa-mir-5189, hsa-mir-4800, hsa-mir-4329, hsa-mir-3909, hsa-mir-4655, hsa-mir-3666, hsa-mir-4751, hsa-mir-6878, hsa-mir-5581, hsa-mir-3154, hsa-mir-6516, hsa-mir-1291, hsa-mir-6820, hsa-mir-877, hsa-mir-6801, hsa-mir-6734, hsa-mir-200a, hsa-mir-3656, hsa-mir-7705,
hsa-mir-624, hsa-mir-6832, hsa-mir-1277, hsa-mir-4677, hsa-mir-320b-2, hsa-mir-5585, hsa-mir-3620, hsa-mir-5091, hsa-mir-26a-2, hsa-mir-3655, hsa-mir-95, hsa-mir-6789, hsa-mir-6824, hsa-mir-200b, hsa-mir-4695, hsa-mir-181b-2, hsa-mir-6735, hsa-mir-4779, hsa-mir-4642, hsa-mir-6844, hsa-mir-550a-1, hsa-mir-5047, hsa-let-7c, hsa-mir-1249, hsa-mir-4480,
hsa-mir-2110, hsa-mir-4765, hsa-mir-3684, hsa-mir-193a, hsa-mir-4691, hsa-mir-6511b-1, hsa-mir-6771, hsa-mir-6513, hsa-mir-5690, hsa-mir-555, hsa-mir-4721, hsa-mir-30c-1, hsa-mir-613, hsa-mir-4750, hsa-mir-3652, hsa-mir-7976, hsa-mir-429, hsa-mir-6816, hsa-mir-4441, hsa-mir-6873, hsa-mir-5088, hsa-mir-3926-1, hsa-mir-3658, hsa-mir-646, hsa-mir-874,
hsa-mir-548p, hsa-mir-4438, hsa-mir-4512, hsa-mir-6514, hsa-mir-548f-3, hsa-mir-6748, hsa-mir-1255a, hsa-mir-4448, hsa-mir-4449, hsa-mir-6893, hsa-mir-6798, hsa-mir-6793, hsa-mir-548l, hsa-mir-5009, hsa-mir-5000, hsa-mir-3916, hsa-mir-4766, hsa-mir-4499, hsa-mir-125b-2, hsa-mir-626, hsa-mir-6742, hsa-mir-3922, hsa-mir-19b-1, hsa-mir-4308, hsa-mir-6829,
hsa-mir-648, hsa-mir-941-4, hsa-mir-4473, hsa-mir-6847, hsa-mir-4723, hsa-mir-6850, hsa-mir-658, hsa-mir-6780a, hsa-mir-1304, hsa-mir-301a, hsa-mir-26b, hsa-mir-1296, hsa-mir-30d, hsa-mir-5003, hsa-mir-3192, hsa-mir-922, hsa-mir-3150a, hsa-mir-4741, hsa-mir-4755, hsa-mir-3179-1, hsa-mir-4761, hsa-mir-4326, hsa-let-7a-1, hsa-mir-548an, hsa-mir-2861,
hsa-mir-1343, hsa-mir-3680-1, hsa-mir-3120, hsa-mir-630, hsa-mir-6856, hsa-mir-4315-1, hsa-mir-933, hsa-mir-611, hsa-mir-4641, hsa-mir-1537, hsa-mir-92b, hsa-mir-4434, hsa-mir-1278, hsa-mir-1276, hsa-mir-635, hsa-mir-6729, hsa-mir-7703, hsa-mir-548ar, hsa-mir-3142, hsa-mir-1244-1, hsa-mir-3614, hsa-mir-148b, hsa-mir-4781, hsa-mir-33a, hsa-mir-4638,
hsa-mir-4653, hsa-mir-6751, hsa-mir-6840, hsa-mir-450a-2, hsa-mir-6859-3, hsa-mir-93, hsa-mir-6755, hsa-mir-30e, hsa-mir-6758, hsa-mir-4744, hsa-mir-6746, hsa-mir-6825, hsa-mir-6803, hsa-mir-597, hsa-let-7i, hsa-mir-4306, hsa-mir-198, hsa-mir-4482, hsa-mir-324, hsa-mir-619, hsa-mir-4523, hsa-mir-3654, hsa-mir-3944, hsa-mir-659, hsa-mir-4753,
hsa-mir-3162, hsa-mir-4720, hsa-mir-6812, hsa-mir-1292, hsa-mir-4498
